CTCF_HepG2_hg19_3 (part 1 of 2)
Homo sapiens, Harmonizome dataset ENCODE Transcription Factor Binding Site Profiles

Set type: transcription factor binding site profile
Association: gene-transcription factor binding site profile associations by binding of transcription factor near transcription start site of gene in cell line
Measurement: transcription factor DNA-binding by ChIP-seq

Genes (3564):
A2ML1, AAA1, AAAS, AADAT, AAMDC, AANAT, AARS2, ABCA1, ABCA15P, ABCA17P, ABCA2, ABCA3, ABCB10, ABCB8, ABCC5, ABCD1, ABCD4, ABHD14A, ABHD14A-ACY1, ABHD14B, ABHD15, ABHD6, ABHD8, ABI1, ABLIM3,
ABR, ABT1, ABTB2, ABTB3, ACAD10, ACAD11, ACBD4, ACHE, ACKR3, ACOT1, ACOT11, ACSF2, ACSM1, ACSS2, ACTB, ACTL10, ACTR1A, ACTR1B, ACVR1C, ACY1, ADAM12, ADAM15, ADAM17, ADAMTS16, ADAMTS17,
ADAMTS7, ADAMTSL2, ADAMTSL5, ADAP1, ADCK5, ADCY4, ADD2, ADGRB2, ADIRF, ADISSP, ADM, ADNP, ADORA2B, ADPRS, ADRA1B, ADRA1D, ADRA2A, ADRA2B, ADRM1, ADSL, ADSS1, AFMID, AFP, AFTPH, AGAP2,
AGAP3, AGBL1, AGBL3, AGFG1, AGO1, AGO2, AGRN, AGT, AHCY, AHCYL1, AHSA1, AHSG, AIPL1, AJAP1, AJM1, AJUBA, AKAP8L, AKR1B1, AKR1B15, ALAD, ALCAM, ALDH1A2, ALDH3B1, ALDH5A1, ALDH7A1,
ALG10, ALG10B, ALG13, ALG1L1P, ALG3, ALG5, ALK, ALKAL2, ALKBH2, ALKBH8, ALOX12P2, ALOXE3, ALPL, ALS2CL, AMFR, AMIGO2, AMPD3, AMZ1, ANAPC2, ANGEL1, ANKAR, ANKLE1, ANKMY1, ANKRD10, ANKRD13B,
ANKRD17, ANKRD18A, ANKRD18B, ANKRD18DP, ANKRD2, ANKRD20A2P, ANKRD20A3P, ANKRD20A4P, ANKRD20A5P, ANKRD31, ANKRD36, ANKRD36B, ANKRD39, ANKRD46, ANKRD50, ANKRD52, ANKRD53, ANKRD6, ANKRD63, ANKS6, ANO5, ANO6, ANO9, ANP32B, ANTKMT,
ANTXR1, ANXA2P2, ANXA2R, AOC2, AP1G2, AP2A2, AP3M2, AP4B1, AP4E1, AP5S1, APBA1, APBA3, APBB2, API5, APMAP, APOA1, APOA5, APOB, APOBEC3B, APOE, APOO, APP, AQP3, AQP6, AQP7,
AQR, ARAP1, ARF5, ARFGAP2, ARFRP1, ARG2, ARHGAP22, ARHGAP26, ARHGAP27, ARHGAP42, ARHGDIA, ARHGEF12, ARHGEF16, ARHGEF17, ARHGEF39, ARHGEF40, ARID2, ARK2N, ARL15, ARL2, ARL2-SNX15, ARL4A, ARL5C, ARL6IP1, ARL6IP6,
ARL8B, ARMC12, ARMC5, ARMCX6, ARMH3, ARPC3, ARRB1, ARRB2, ARRDC3, ARSA, ARSI, ART4, ARTN, ARV1, ASAP2, ASB6, ASB9P1, ASF1A, ASF1B, ASIC1, ASNSD1, ASTL, ATAD2B, ATF1, ATF7IP,
ATG101, ATG13, ATG16L1, ATG16L2, ATG2A, ATL1, ATL2, ATMIN, ATN1, ATOSB, ATP1B3, ATP2B4, ATP5F1D, ATP5MC2, ATP5MJ, ATP6V0A1, ATP6V0C, ATP6V0CP3, ATP6V0D1, ATP6V1A, ATP6V1D, ATP6V1F, ATP6V1G2, ATP8B2, ATP8B3,
ATXN1, ATXN3, ATXN7L3B, AURKAIP1, AVIL, AVPI1, AVPR1A, AXIN1, AZGP1P1, B2M, B3GALNT2, B3GAT2, B3GLCT, B3GNT7, B4GALNT1, B4GALT4, B4GALT6, B4GALT7, BACC1, BACE2, BAG3, BAHD1, BAIAP2L1, BAK1, BAMBI,
BARX2, BASP1, BASP1-AS1, BATF2, BATF3, BAZ2A, BBOX1, BBS12, BCAM, BCAP31, BCAR3, BCAS4, BCL11A, BCL11B, BCL2L1, BCL2L11, BCL6B, BCL7C, BCO2, BCR, BCRP2, BCS1L, BDH2, BECN1, BEND3,
BEND6, BEST4, BGN, BHLHE40, BHMT, BICD1, BICD2, BICDL3P, BIK, BIRC2, BIRC7, BIVM, BLCAP, BLID, BLTP2, BLVRB, BMF, BMP1, BNIP1, BNIP2, BOD1, BOLA3, BOLA3-DT, BPI, BPIFA2,
BPTF, BRAP, BRD7, BRD8, BRF2, BRI3BP, BRWD1, BRWD1-AS1, BTBD17, BTBD18, BTC, BTF3, BTG1, BTN2A3P, BYSL, BZW1, C11orf24, C11orf86, C12orf42, C12orf57, C15orf40, C16orf86, C16orf95, C19orf12, C1orf115,
C1orf220, C1orf52, C1orf56, C1QBP, C1QC, C1QL4, C1R, C1RL, C1RL-AS1, C1S, C20orf141, C20orf203, C3orf18, C3orf36, C3orf49, C3orf80, C6orf89, C8G, C9orf163, C9orf40, CA11, CA14, CA2, CAB39, CABLES2,
CACNA1S, CACNB3, CACNG7, CACYBP, CADM1, CADPS, CALB2, CALCB, CALHM5, CAMK2D, CAMLG, CAMTA2, CAPN1, CAPRIN2, CARD9, CARINH, CARM1, CARMIL1, CARMIL2, CARNMT1, CASKIN1, CASKIN2, CASP10, CASP7, CASP8,
CASTOR1, CATIP, CATSPER4, CATSPERD, CATSPERG, CATSPERZ, CAV1, CBL, CBLL1, CBLN2, CBX4, CBX6, CC2D2B, CCBE1, CCDC107, CCDC110, CCDC124, CCDC142, CCDC144A, CCDC144BP, CCDC144CP, CCDC149, CCDC175, CCDC184, CCDC42,
CCDC59, CCDC6, CCDC63, CCDC66, CCDC73, CCDC80, CCDC83, CCDC85A, CCDC85B, CCDC87, CCDC88C, CCDC97, CCDC9B, CCER1, CCL1, CCL16, CCL27, CCN1, CCN2, CCN3, CCP110, CCPG1, CCR1, CCR10, CCR5,
CCS, CCT3, CCZ1, CD14, CD160, CD164, CD22, CD300LB, CD300LG, CD58, CD6, CD80, CD81, CD8A, CDAN1, CDC14A, CDC14B, CDC20, CDC20B, CDC26, CDC34, CDC37, CDC37L1, CDC40, CDC42BPG,
CDC42EP1, CDC42EP2, CDC42EP4, CDC42SE1, CDC7, CDC73, CDH1, CDH22, CDH24, CDIPT, CDK14, CDK17, CDK3, CDK5RAP3, CDK8, CDK9, CDKL4, CDKN2A-AS1, CDKN2B, CDON, CDRT15P3, CDS2, CEACAM1, CEACAM3, CEACAM5,
CEACAM6, CEACAM8, CEBPA, CEBPB, CEBPD, CEBPE, CELF1, CELF3, CELF5, CELSR1, CELSR3, CEMIP, CEMIP2, CENPB, CENPN, CENPO, CENPS, CENPS-CORT, CEP104, CEP135, CEP162, CEP70, CEP85, CERCAM, CERS1,
CES3, CETN4P, CFAP157, CFAP210, CFAP276, CFAP299, CFAP52, CFAP58, CFAP68, CFAP77, CFAP95, CFD, CFLAR-AS1, CGB1, CHAF1A, CHCHD10, CHCT1, CHD1L, CHD9, CHEK1, CHGB, CHMP4C, CHP1, CHPT1, CHRNA3,
CHRNA7, CHRND, CHRNE, CHST13, CHST7, CHUK, CIAO1, CIAO2A, CIAO3, CIART, CIB1, CIB2, CILK1, CILP, CIMIP5, CIROZ, CISD3, CIZ1, CLASP2, CLCF1, CLCN3, CLDN1, CLDN2, CLEC11A, CLEC12B,
CLGN, CLPB, CLSTN2, CLTB, CLU, CLUL1, CMKLR1, CMTM3, CMTM8, CNEP1R1, CNIH1, CNMD, CNN3, CNNM2, CNNM3, CNOT11, CNOT4, CNPY1, CNPY2, CNTFR, CNTNAP1, CNTNAP4, COBLL1, COCH, COG1,
COG2, COG8, COIL, COL12A1, COL13A1, COL14A1, COL16A1, COL1A1, COL1A2, COL20A1, COL22A1, COL26A1, COL27A1, COL8A2, COL9A2, COLCA1, COMTD1, COPS5, COPZ1, COPZ2, CORIN, CORO2A, COX14, COX15, COX6A1,
COXFA4L2, COXFA4L3, CPE, CPEB3, CPED1, CPNE2, CPNE4, CPNE8, CPS1-IT1, CPSF1, CPZ, CRABP2, CRB2, CRBN, CREB3L2, CREB5, CREBZF, CREG2, CRELD1, CREM, CRH, CRIM1, CRIP1, CRK, CRKL,
CRLF3, CRMA, CRY1, CRYBB2P1, CRYM, CRYZ, CSF3, CSHL1, CSMD3, CSNK1A1, CSNK1G1, CSNK2A2, CSPP1, CSRNP1, CST9, CT45A1, CT45A6, CT62, CTCF, CTCFL, CTHRC1, CTNNA1, CTNNA3, CTSA, CTSO,
CTTNBP2NL, CTXN1, CUL5, CUTC, CUX1, CXADR, CXCL12, CXorf58, CYB561D1, CYB5A, CYB5R1, CYC1, CYP1B1, CYP26A1, CYP27B1, CYP3A7, CYP46A1, CYP51A1, CYREN, CYRIB, D2HGDH, DAB1, DAB2, DACT3, DAD1,
DAGLA, DALRD3, DAPK2, DAZAP1, DBIL5P, DBNDD1, DCAF17, DCAF5, DCLRE1B, DCTN1, DCTN6, DCTPP1, DCXR, DDAH1, DDAH2, DDX11L10, DDX11L2, DDX18, DDX20, DDX21, DDX23, DDX46, DDX47, DDX6, DDX60,
DEAF1, DECR1, DEF6, DEF8, DEFB121, DEFB123, DEFB132, DEK, DENND1C, DENND4B, DENND6B, DENR, DEPTOR, DET1, DFFB, DGAT1, DGAT2, DGKA, DHDH, DHFR, DHRS13, DHRS4, DHRS4-AS1, DHRS4L1, DHRS7,
DHX34, DHX8, DIAPH1, DIP2B, DIPK1A, DIRC3, DISP3, DKK1, DKK2, DLK2, DLL3, DLL4, DLX2, DLX3, DMAC2, DMTN, DNAAF2, DNAAF3, DNAAF9, DNAH10, DNAH7, DNAJB2, DNAJC11, DNAJC22, DNAJC6,
DNASE1, DNER, DNLZ, DNM1, DNM2, DNMBP, DNMT3A, DNPH1, DOC2GP, DOCK5, DOCK6, DOK2, DOP1A, DPAGT1, DPEP3, DPH1, DPH7, DPP3, DPP8, DPY19L1, DPYSL5, DRC12, DRC2, DRC8, DSEL,
DSN1, DTD1, DTL, DTWD2, DTX4, DUSP1, DUSP11, DUSP13B, DUSP16, DUSP23, DUSP9, DVL1, DYNC1LI2, DYNC2H1, DYNLL1, DYNLL2, DYRK3, E2F1, E2F3, EARS2, ECE2, ECHDC2, EDAR, EDN1, EEF1AKMT2,
EEF1D, EEF2, EEF2K, EEIG2, EFHD1, EFNA4, EFNB1, EFNB2, EGFEM1P, EGFLAM, EGR1, EGR2, EGR3, EHBP1L1, EHD1, EHD2, EID2, EID2B, EIF1, EIF1B, EIF2B4, EIF2D, EIF2S1, EIF2S3, EIF3F,
EIF3G, EIF4EBP1, EIF5B, ELAPOR1, ELAVL3, ELF3, ELF5, ELFN2, ELK4, ELL, ELL2, ELL3, ELMO3, ELMOD2, ELN, ELOA2, ELOF1, ELOVL2, ELOVL4, ELP6, EME2, EML3, EMP2, ENC1, ENDOG,
ENKD1, ENOSF1, ENPP1, EOGT, EOMES, EP400, EPB41L4A, EPB41L4A-AS1, EPB41L4B, EPC1, EPHA4, EPHA6, EPHB1, EPHB3, EPHB4, EPHB6, EPHX1, EPOP, EPOR, EPPIN, EPPIN-WFDC6, ERBB2, ERBB3, ERC2, ERCC4,
ERCC5, ERI2, ERLIN2, ERMN, ERMP1, ERP27, ESAM, ESCO1, ESPN, ESRP1, ESRRA, ESS2, ESYT1, EVI5L, EXD1, EXO1, EXOG, EXOSC3, EXOSC6, EXOSC8, EXT2, EXTL3, F10, F13B, F2R,
FA2H, FADS1, FADS2, FAF2, FAHD2A, FAM131C, FAM133B, FAM156A, FAM162A, FAM167A, FAM167B, FAM171A1, FAM171A2, FAM177B, FAM184A, FAM194C, FAM199X, FAM201A, FAM20A, FAM215A, FAM216A, FAM217B, FAM220A, FAM222A, FAM225A,
FAM225B, FAM229B, FAM234A, FAM241B, FAM32A, FAM3C, FAM47E-STBD1, FAM50B, FAM53B, FAM66B, FAM66C, FAM78A, FAM78B, FAM89B, FANCF, FANCI, FBN3, FBXL19-AS1, FBXL8, FBXO11, FBXO17, FBXO31, FBXO34, FBXO4, FBXO43,
FBXO6, FBXO7, FBXW5, FCHO2, FCHSD2, FCN3, FDPS, FDXACB1, FEM1A, FES, FFAR1, FGF1, FGF18, FGF7, FGF8, FGF9, FGFBP2, FGFBP3, FGFR1, FGFR2, FGFR4, FHIP2A, FHOD1, FHOD3, FIBP,
FIGLA, FIMP1, FIS1, FITM2, FJX1, FKBP10, FKBP4, FKBP7, FLJ25758, FLJ33534, FLJ36777, FLJ45513, FLNA, FLNB, FLRT3, FLT3LG, FLVCR2, FMC1, FMNL3, FMO4, FNDC5, FNDC8, FNTB, FOXA1, FOXA2,
FOXA3, FOXC1, FOXD2, FOXO1, FOXS1, FRAS1, FRAT2, FRG1, FRG1BP, FRMD3, FRMD6-AS1, FRS2, FRS3, FSCB, FSIP2, FST, FSTL4, FTCDNL1, FTSJ1, FUCA2, FXN, FXR2, FXYD3, FXYD5, FYB2,
FZD5, FZD8, GAA, GAB2, GABBR2, GABPB2, GABRA5, GABRB1, GAD1, GADD45B, GADD45G, GAK, GALK1, GALNS, GALNT13, GALNT16, GALNT4, GALT, GAMT, GAREM1, GAREM2, GARIN1A, GAS1, GAS2L1, GASK1B,
GATA2, GATA4, GATA6, GATAD1, GATAD2B, GBA1LP, GBX1, GBX2, GCG, GCH1, GCLC, GCLM, GDAP1L1, GDE1, GDF1, GDF15, GDF5, GDF6, GDF9, GDPD2, GDPD3, GDPD5, GDPGP1, GEMIN4, GFAP,
GFER, GFI1B, GFM1, GGA1, GGACT, GGNBP1, GGT7, GGTA1P, GH1, GH2, GHR, GHRLOS, GIMAP5, GIMAP8, GINM1, GINS4, GIPC3, GJC3, GJD3, GK5, GLCE, GLI1, GLIPR1L1, GLIPR1L2, GLIS2,
GLOD5, GLRA1, GLRA2, GLTP, GLTPD2, GMIP, GNAI1, GNAS, GNAS-AS1, GNAT1, GNPTAB, GOLT1A, GON7, GORASP2, GOSR1, GOT2, GP1BB, GPATCH4, GPER1, GPKOW, GPN3, GPR108, GPR142, GPR156, GPR160,
GPR17, GPR3, GPR35, GPR37L1, GPR55, GPRC5B, GPRIN1, GPX8, GRAMD1C, GRB2, GRIA4, GRIK4, GRIN2A, GRIN3B, GRK2, GRK5, GRM8, GRN, GRPR, GRWD1, GSDMB, GSE1, GSG1L, GSS, GSTA4,
GTF3A, GTPBP10, GUCY1A2, GUCY2EP, GULP1, GUSBP1, GUSBP2, GUSBP4, GUSBP5, GYG1, GYG2P1, GYS1, H2AC20, H2AC21, H2AX, H2BC21, H3-3A, H3-3B, H3P6, H4C16, H4C2, H6PD, HACD1, HACD3, HAO2,
HAPLN1, HAPLN2, HAPLN3, HARBI1, HAS2, HAS3, HAUS7, HAX1, HBQ1, HCG25, HCN1, HCN2, HCN3, HCRT, HCRTR1, HDAC10, HDAC3, HDAC5, HDAC7, HDDC3, HEATR3, HEBP1, HEBP2, HECTD1, HELZ2,
HEPACAM2, HERC5, HERC6, HES1, HES3, HES4, HEXIM1, HEXIM2, HEYL, HGFAC, HGSNAT, HHEX, HIBCH, HIC1, HIF1AN, HINT2, HINT3, HIPK2, HLCS, HM13, HMG20A, HMGB3P1, HMGN2, HMGXB3, HMSD,
HNF1A-AS1, HNRNPH1, HNRNPLL, HNRNPUL1, HOMER3, HOOK2, HOXA10, HOXA10-HOXA9, HOXA5, HOXB5, HOXC10, HPCA, HPCAL1, HPD, HPX, HRK, HROB, HS1BP3, HS3ST2, HS3ST3B1, HSD17B10, HSD17B14, HSD17B6, HSD3B7, HSPA2,
HSPB7, HTR1A, HTR1E, HTR7, HTR7P1, HUNK, HYAL2, IARS1, IBA57, ICA1L, ICAM1, IDE, IDH1, IDUA, IFFO1, IFI35, IFNG, IFT22, IFT38, IFT46, IGBP1, IGF1R, IGF2, IGF2-AS, IGFBP3,
IGFBP4, IGFBP5, IGFBP6, IGSF11, IGSF22, IKZF3, IL12A, IL17D, IL19, IL1RAP, IL1RAPL2, IL20, IL27, IL27RA, IL2RB, IL36B, IL36R, IL6, IL6R, IMP3, INAVA, INCENP, ING5, INHBE, INIP,
INKA1, INKA2, INO80, INPP1, INPP4B, INPP5E, INPP5K, INSL6, INSR, INSRR, INSYN2B, INTS1, INTS15, INTS7, INTS8, IPO13, IPO9, IQCN, IQGAP2, IRAG1-AS1, IRAK2, IREB2, IRF9, IRGM, IRGQ,
IRS1, IRX6, ISCA2, ISCU, ISG20L2, ISLR2, ISOC2, ISY1, ISY1-RAB43, ITFG2, ITGA1, ITGA10, ITGA3, ITGA4, ITGA6, ITGA8, ITGA9, ITGB3, ITLN1, ITLN2, ITPK1, JADE1, JADE2, JADE3, JAG1,
JAG2, JKAMP, JMJD8, JRK, JUN, JUP, KAT2B, KAT5, KATNB1, KATNBL1, KAZALD1, KCNA2, KCNA7, KCNB1, KCNC1, KCNC3, KCND1, KCND2, KCNE1, KCNG3, KCNH1, KCNH4, KCNIP2, KCNJ11, KCNJ6,
KCNJ8, KCNK15, KCNQ3, KCNT1, KCTD11, KCTD15, KCTD18, KCTD19, KCTD20, KCTD6, KCTD8, KDELR1, KDM1B, KDM3B, KDM7A, KHK, KHNYN, KIAA0513, KIAA1549L, KIAA1671, KIF14, KIF1B, KIF20A, KIF22, KIF26A,
KIF26B, KIF27, KIF9, KIFC2, KIRREL1, KIRREL3-AS3, KISS1R, KITLG, KLC2, KLC3, KLF1, KLF16, KLF5, KLHDC10, KLHDC8B, KLHDC9, KLHL12, KLHL15, KLHL18, KLHL22, KLHL3, KLHL30, KLHL35, KLK10, KMO,
KMT2D, KPNA3, KPNA6, KPTN, KRABD5, KRT82, KRT8P41, KRTAP5-10, KRTAP5-5, KRTAP7-1, KRTCAP2, L3HYPDH, LACTB2, LAMC1, LAMC3, LAMTOR2, LASP1, LBX2, LCAT, LCE1F, LCE3A, LCN2, LCN8, LCOR, LCTL,
LDAF1, LDHC, LEMD1, LENG9, LETM2, LETMD1, LGI1, LGI4, LGR6, LHB, LHFPL7, LIG3, LIMD1, LIMK2, LINC00160, LINC00226, LINC00229, LINC00240, LINC00254, LINC00324, LINC00466, LINC00475, LINC00482, LINC00518, LINC00574,
LINC00612, LINC01011, LINC01600, LINC01621, LINC01963, LINC02210, LINC02716, LINC02870, LINC02875, LINC02908, LINC03040, LINGO1, LIX1, LKAAEAR1, LLGL2, LMBRD1, LMO1, LMOD3, LMTK2, LOC100128076, LOC100128239, LOC100128531, LOC100128993, LOC100130093, LOC100130417,
LOC100130950, LOC100130987, LOC100132111, LOC100132352, LOC100132356, LOC100133286, LOC100190940, LOC100268168, LOC100287042, LOC100288069, LOC100288181, LOC100289656, LOC100499194, LOC100505478, LOC100505549, LOC100505622, LOC100505658, LOC100505666, LOC100505978, LOC100506474, LOC100507140, LOC100507194, LOC100507373, LOC100507501, LOC100507577,
LOC100507600, LOC100630918, LOC100652770, LOC113230, LOC150776, LOC153684, LOC154449, LOC154761, LOC200772, LOC283194, LOC283335, LOC283731, LOC284009, LOC284080, LOC284294, LOC284632, LOC284837, LOC284950, LOC285847, LOC286190, LOC339593, LOC344967, LOC391322, LOC439994, LOC440028,
LOC440117, LOC440600, LOC63930, LOC643542, LOC644838, LOC646938, LOC648691, LOC648987, LOC653486, LOC727710, LOC727896, LOC728084, LOC729609, LOC729970, LOC730101, LOC730102, LOC730668, LOC81691, LOC93622, LONP1, LOX, LOXHD1, LOXL1, LPA, LPAR1,
LPCAT3, LPCAT4, LPGAT1, LPIN1, LPIN3, LPXN, LRATD1, LRCH1, LRFN2, LRIG2, LRP1, LRP10, LRP11, LRP4, LRP5L, LRP8, LRRC1, LRRC10B, LRRC3, LRRC36, LRRC37A3, LRRC3C, LRRC46, LRRC4C, LRRC59,
LRRC71, LRRC75A, LRRC8C, LRRC8C-DT, LRRK1, LRRN3, LSG1, LSM11, LSM4, LSMEM1, LSR, LSS, LTB4R2, LTBP1, LTBP2, LUC7L2, LURAP1L, LXN, LYL1, LYRM9, LYSMD3, LYST, LZIC, LZTR1, LZTS2,
LZTS3, MACF1, MACROH2A2, MADCAM1, MAF, MAFA, MAFB, MAGEA8, MAGEH1, MAGEL2, MAGI1, MAGIX, MALL, MAML2, MAMSTR, MAN1A1, MAN1C1, MAN2A1, MAN2A2, MAN2C1, MANEAL, MAP1LC3B, MAP1LC3C, MAP2, MAP2K1,
MAP2K7, MAP3K4, MAP3K5, MAP3K6, MAP4K2, MAP4K5, MAP6, MAP7, MAPK11, MAPK14, MAPK1IP1L, MAPK8IP3, MAPK9, MAPKBP1, MAPT, MARCHF2, MARCHF5, MARCHF7, MARCHF9, MARCKS, MARCKSL1, MARF1, MARK1, MARK2, MARK2P9,
MARVELD2, MAST1, MAT2A, MAT2B, MATCAP1, MATN2, MATN4, MAZ, MB, MBD2, MBD5, MBOAT4, MBOAT7, MBP, MC1R, MC3R, MC5R, MCEMP1, MCIDAS, MCM10, MCM3AP-AS1, MCTP1, MDP1, MEAF6, MEAK7,
MECOM, MED11, MED12L, MED13, MED20, MED23, MED4, MEF2D, MEGF10, MEGF11, MEGF8, MELTF, MELTF-AS1, MERTK, MESP1, MEST, MET, METAP1, METRN, METTL17, METTL21A, METTL25, METTL25B, METTL5, METTL8,
MFF, MGARP, MGAT5B, MGC12916, MGC16025, MGC72080, MGRN1, MICAL2, MICAL3, MID1IP1, MIDN, MIEN1, MIF, MIF4GD, MINAR1, MINDY1, MINPP1, MIPEP, MIR1-1HG, MIR100HG, MIR101-1, MIR101-2, MIR1181, MIR1224, MIR1226,
MIR1238, MIR124-3, MIR1243, MIR1245A, MIR1245B, MIR1252, MIR126, MIR1260B, MIR129-1, MIR1306, MIR130A, MIR1322, MIR1323, MIR138-1, MIR141, MIR142, MIR143, MIR145, MIR148B, MIR152, MIR153-1, MIR17, MIR17HG, MIR181C, MIR184
